# neuromuscular junction

Organism: Homo sapiens
Source: Harmonizome dataset GO Cellular Component Annotations 2015
Set type: cellular component

The junction between the axon of a motor neuron and a muscle fiber. In response to the arrival of action potentials, the presynaptic button releases molecules of neurotransmitters into the synaptic cleft. These diffuse across the cleft and transmit the signal to the postsynaptic membrane of the muscle fiber, leading to a change in post-synaptic potential. (Gene Ontology, GO_0031594)

Genes (49):
- ACHE (acetylcholinesterase (Yt blood group))
- ANK3 (ankyrin 3)
- APP (amyloid beta precursor protein)
- CAV3 (caveolin 3)
- CDH15 (cadherin 15)
- CDK5 (cyclin dependent kinase 5)
- CDK5R1 (cyclin dependent kinase 5 regulatory subunit 1)
- CHRNA1 (cholinergic receptor nicotinic alpha 1 subunit)
- CIB2 (calcium and integrin binding family member 2)
- COL4A5 (collagen type IV alpha 5 chain)
- DES (desmin)
- DLG1 (discs large MAGUK scaffold protein 1)
- DNAJA3 (DnaJ heat shock protein family (Hsp40) member A3)
- DOK7 (docking protein 7)
- EFNA2 (ephrin A2)
- EPHA4 (EPH receptor A4)
- EPHA7 (EPH receptor A7)
- F2R (coagulation factor II thrombin receptor)
- HDAC4 (histone deacetylase 4)
- ITGA7 (integrin subunit alpha 7)
- ITGB1 (integrin subunit beta 1)
- KCNC3 (potassium voltage-gated channel subfamily C member 3)
- KCNC4 (potassium voltage-gated channel subfamily C member 4)
- LRP4 (LDL receptor related protein 4)
- MUSK (muscle associated receptor tyrosine kinase)
- MYH10 (myosin heavy chain 10)
- MYH9 (myosin heavy chain 9)
- NEFM (neurofilament medium chain)
- NRG1 (neuregulin 1)
- P2RX7 (purinergic receptor P2X 7)
- PDZRN3 (PDZ domain containing ring finger 3)
- PRKACA (protein kinase cAMP-activated catalytic subunit alpha)
- PRKAR1A (protein kinase cAMP-dependent type I regulatory subunit alpha)
- PSEN1 (presenilin 1)
- PSEN2 (presenilin 2)
- RAPSN (receptor associated protein of the synapse)
- SERPINE2 (serpin family E member 2)
- SNTA1 (syntrophin alpha 1)
- SPOCK1 (SPARC (osteonectin), cwcv and kazal like domains proteoglycan 1)
- SV2A (synaptic vesicle glycoprotein 2A)
- SYNC (syncoilin, intermediate filament protein)
- SYNGR1 (synaptogyrin 1)
- SYNGR2 (synaptogyrin 2)
- SYNGR3 (synaptogyrin 3)
- SYNGR4 (synaptogyrin 4)
- TBC1D24 (TBC1 domain family member 24)
- UNC13A (unc-13 homolog A)
- UNC13B (unc-13 homolog B)
- UTRN (utrophin)

Link: http://amigo.geneontology.org/amigo/term/GO:0031594
